GO term: ribonucleotide binding
Species: Macaca mulatta
Database: Gene Ontology annotations
Description: Binding to a ribonucleotide, any compound consisting of a ribonucleoside that is esterified with (ortho)phosphate or an oligophosphate at any hydroxyl group on the ribose moiety.
Identifier: GO:0032553
Parent terms: is a nucleotide binding; is a carbohydrate derivative binding
Child terms with annotated genes: FMN binding (13); purine ribonucleotide binding (1564); pyrimidine ribonucleotide binding (1)
Aspect: molecular function
Further genes annotated only to more specific terms: 1577
Evidence codes: IEA electronic annotation

Genes annotated directly (1):
- PRIM1 (DNA primase subunit 1): enables, IEA
